Organism: Mus musculus
Source: miEAA, miRWalk GO mature

microRNAs (23):
mmu-let-7b-5p mmu-miR-124-3p mmu-miR-145a-5p mmu-miR-149-5p mmu-miR-15a-5p mmu-miR-17-5p mmu-miR-181a-5p mmu-miR-18a-5p mmu-miR-190a-5p mmu-miR-19b-3p mmu-miR-24-3p mmu-miR-26a-5p mmu-miR-301b-3p mmu-miR-324-3p mmu-miR-340-5p mmu-miR-34b-5p mmu-miR-362-5p mmu-miR-425-5p mmu-miR-455-3p mmu-miR-503-5p mmu-miR-758-3p mmu-miR-7b-5p mmu-miR-9-5p

microRNA set: GO0030073 insulin secretion
